Organism: Pseudomonas putida KT2440
Source: iModulonDB, dataset precise321
Method: independent component analysis of an RNA expression compendium
Expression variance explained: 0.40%

Member genes:
- glcB (PP_0356): malate synthase G [Coenzyme transport and metabolism]
- PP_2875: conserved protein of unknown function
- PP_5659: protein of unknown function
- aceA (PP_4116): isocitrate lyase [Energy production and conversion]

iModulon: PP_5350 iModulon
Regulator: PP_5350
Function: Glyoxylate and dicarboxylate metabolism
Category: Carbon
Overlap with the known regulon: precision 75%, recall 43%
